GO term: sperm ejaculation
Species: Homo sapiens
Database: Gene Ontology annotations
Description: The expulsion of seminal fluid, thick white fluid containing spermatozoa, from the male genital tract.
Identifier: GO:0042713
Parent terms: is a multicellular organismal reproductive process; part of insemination
Aspect: biological process
Evidence codes: IEA electronic annotation

Genes annotated directly (3):
- OXT (oxytocin/neurophysin I prepropeptide): involved in, IEA
- AVPR1A (arginine vasopressin receptor 1A): involved in, IEA
- TACR1 (tachykinin receptor 1): involved in, IEA
